Organism: Homo sapiens
Source: miEAA, NPInter mature

microRNAs (5):
- hsa-miR-576-3p
- hsa-miR-520h
- hsa-miR-520g-3p
- hsa-miR-4281
- hsa-miR-1912-3p

microRNA set: MYO1E
